Relations of Homo sapiens FASTK in curated interaction databases, through Pathway Commons

FASTK interacts with AGL (IntAct/BioGRID) [PMID 32707033]; ATN1 (IntAct) [PMID 32814053]; CALCOCO2 (IntAct/BioGRID/HPRD) [PMID 16189514, 31515488]; CHERP (IntAct/BioGRID) [PMID 32296183]; CRK (IntAct) [PMID 17474147]; DSC3 (IntAct/BioGRID) [PMID 32707033]; ECM1 (IntAct/BioGRID) [PMID 32707033]; ESRRG (IntAct/BioGRID) [PMID 32296183]; FKBP5 (IntAct/BioGRID) [PMID 32707033]; GDPD3 (IntAct/BioGRID) [PMID 32707033]; GSDMA (IntAct/BioGRID) [PMID 32707033]; HNRNPH2 (IntAct/BioGRID) [PMID 26496610, 32707033]; HSP90AA1 (BioGRID) [PMID 22939624]; HSP90AB1 (IntAct) [PMID 22939624]; KLK6 (IntAct) [PMID 32814053]; LARP4B (BioGRID) [PMID 33961781]; MDFI (IntAct/BioGRID/HPRD) [PMID 16189514, 31515488]; MOV10 (IntAct/BioGRID) [PMID 32707033]; NCBP1 (IntAct/BioGRID) [PMID 32707033]; PPIE (BioGRID) [PMID 27684187]; PRPF31 (IntAct/BioGRID) [PMID 25910212]; PTGES3 (IntAct/BioGRID) [PMID 32707033]; RBPMS (BioGRID/HPRD) [PMID 16189514]; SOX2 (BioGRID) [PMID 34732716]; TGM1 (IntAct/BioGRID) [PMID 32707033].
FASTK interacts with TIA1 (BioGRID/HPRD) [PMID 7544399]; TNKS2 (IntAct) [PMID 22153077]; TOP3B (IntAct/BioGRID) [PMID 32296183]; TRIM25 (BioGRID) [PMID 29117863]; WIPF1 (IntAct/BioGRID) [PMID 25416956, 31515488].